# Lymphocyte cells, NA

Organism: Homo sapiens
Source: singleCellBase
Tissue: NA

Markers, PMID 31348891 (34):
- AC104024.1
- AC104699.1
- AMPD1 (adenosine monophosphate deaminase 1)
- BLK (BLK proto-oncogene, Src family tyrosine kinase)
- CCR10 (C-C motif chemokine receptor 10)
- CD3E (CD3 epsilon subunit of T-cell receptor complex)
- CD79A (CD79a molecule)
- CIBAR2 (CBY1 interacting BAR domain containing 2)
- CXC
- FCRL5 (Fc receptor like 5)
- FCRLA (Fc receptor like A)
- GPRC5D (G protein-coupled receptor class C group 5 member D)
- HBD (hemoglobin subunit delta)
- IFNG-AS1 (IFNG regulatory antisense RNA 1)
- IGHA1 (immunoglobulin heavy constant alpha 1)
- IGHV1OR15-1 (immunoglobulin heavy variable 1/OR15-1 (non-functional))
- IGLL1 (immunoglobulin lambda like polypeptide 1)
- LINC00582 (long independently transcribed non-coding RNA 582)
- MIXL1 (Mix paired-like homeobox)
- MYL2 (myosin light chain 2)
- NLRP7 (NLR family pyrin domain containing 7)
- OSTN-AS1 (OSTN antisense RNA 1)
- P2RX5 (purinergic receptor P2X 5)
- PGLYRP2 (peptidoglycan recognition protein 2)
- PNOC (prepronociceptin)
- POU2AF1 (POU class 2 homeobox associating factor 1)
- PTPRCAP (protein tyrosine phosphatase receptor type C associated protein)
- RP11-290F5.1
- RP11-492E3.2
- SIRPG (signal regulatory protein gamma)
- TNFRSF13B (TNF receptor superfamily member 13B)
- TNFRSF17 (TNF receptor superfamily member 17)
- TRGC1 (T cell receptor gamma constant 1)
- WNT10A (Wnt family member 10A)

Markers, PMID 31348891 (41):
AC022182.3, ALDOC, AREG, BHLHE40, C20orf204, CASP3, CD300LF, CD83, CSF2, CXCL2, DLL1, FXYD5, IL18R1, IL23R, IL4I1, IL7R, JAML, KIT, KRT81, KRT86, LIF, LINC00299, LST1, LTB, MAFF,
MAP3K8, NCOA7, NCR3, NFKBIA, PRMT9, S, SKIL, SPINK2, TMIGD2, TNFRSF25, TNFSF11, TNFSF13B, TOX2, TXK, TYROBP, XCL1

Subtypes: Innate lymphoid cells (ILCs)
Papers: Intra-and Inter-cellular Rewiring of Human Colon during Uicerative Colitis
